NONHSAG006272
Homo sapiens, miEAA, NPInter mature

microRNAs (2):
- hsa-miR-184
- hsa-miR-744-3p
